GO term: small ribosomal subunit
Species: Pseudomonas aeruginosa PAO1
Database: Gene Ontology annotations
Description: The smaller of the two subunits of a ribosome.
Identifier: GO:0015935
Synonyms: ribosomal small subunit
Parent terms: is a ribosomal subunit
Child terms with annotated genes: cytosolic small ribosomal subunit (14)
Aspect: cellular component
Evidence codes: IBA biological aspect of ancestor; IEA electronic annotation

Genes annotated directly (1):
- rpsD (30S ribosomal protein S4): part of, IEA; IBA

Genes annotated directly: part of, IEA (6):
- rpsB (30S ribosomal protein S2)
- rpsI (30S ribosomal protein S9)
- rpsL (30S ribosomal protein S12)
- rpsS (30S ribosomal protein S19)
- rpsE (30S ribosomal protein S5)
- rpsG (30S ribosomal protein S7)

Genes annotated directly: part of, IBA (4):
rpsJ rpsM rpsP rpsT

Further genes annotated to more specific terms (9):
rpsA, rpsC, rpsF, rpsH, rpsK, rpsN, rpsO, rpsQ, rpsR
